Organism: Xenopus laevis
Source: Gene Ontology annotations
Aspect: molecular function
Evidence codes: ISS sequence or structural similarity

Genes annotated directly (2):
- fcn1.L (ficolin 1 L homeolog): enables, ISS
- fcn1.S (ficolin 1 S homeolog): enables, ISS

GO term: sialic acid binding
Binding to a sialic acid, a N- or O- substituted derivative of neuraminic acid, a nine carbon monosaccharide. Sialic acids often occur in polysaccharides, glycoproteins, and glycolipids in animals and bacteria.
Identifier: GO:0033691
Parent terms: is a carboxylic acid binding; is a carbohydrate derivative binding
